Organism: Caenorhabditis elegans
Source: Alliance of Genome Resources disease annotations
Evidence codes: IEA electronic annotation

Associated genes (1):
- mks-5 (Protein fantom): implicated via orthology, IEA based on RPGRIP1L (Hsa)

Disease: Meckel syndrome 5
A Meckel syndrome that has material basis in an autosomal recessive mutation of the RPGRIP1L gene on chromosome 16q12.2.
Identifier: DOID:0070119
Synonyms: Meckel-Gruber syndrome, type 5; Meckel syndrome type 5; MKS5
Parent terms: is a Meckel syndrome; is a polycystic kidney disease; is a Encephalocele
